# CPXCR1 (CPX chromosome region candidate 1)

Organism: Homo sapiens
Source: ChEA3 tissue library, breast
Content: genes co-expressed with the factor in samples of this tissue

Co-expressed genes (300):
RP11-60C6.5, RP11-524L6.3, CTB-83J4.3, MTCL1P1, RP11-750I4.2, ARAFP1, CEACAMP1, RPL7L1P7, AC009892.5, LINC00265-3P, RP11-101E5.2, RP11-104D21.1, DUSP12P1, HCG19P, SLC2AXP1, IGHVII-51-2, RP11-529O20.2, EIF4E2P1, RP11-109N23.1, RFPL4AP5, SLC25A1P3, NUTF2P2, OR4B2P, RP11-467P22.5, IL17A,
CTC-459F4.7, RP11-107P7.2, SMIM23, SSU72L3, CRYGA, RP11-612J15.3, RP13-225O21.5, MLN, POLD2P1, RP11-346J10.2, CDRT15P5, AC024082.3, AC079325.5, CTD-2230M5.3, TRBV5-8, CER1, AC007253.1, ARHGAP9, AC097359.2, RP11-149P14.1, OR4C15, VN1R34P, CENPVL3, UBL5P3, RP11-419N10.5,
CTB-47B8.5, RTL3, EIF4BP1, OR4A13P, CCNL2P1, RPSAP6, BRD7P5, ACTN4P1, KRTAP13-5P, TRBV12-2, NOS2P2, RP11-61D1.3, EEF1GP6, TFAP2E, CST8, SSU72L4, RP3-388M5.8, UTF1, AC008984.5, AKAP14, AL591704.9, AC105052.1, TPMTP4, RP11-455J15.1, RP11-448N11.1,
RP11-983C2.1, RP11-713P14.1, RP11-656A10.1, INSYN2B, OR2A15P, ELOCP23, SPATA31A6, OR1AA1P, FAM86GP, PHLDB3, ANKRD34B, FOXS1, FERD3L, KRT16P1, CTD-2526L21.2, PRSS44P, NUTF2P6, OR52E3P, RP11-109N23.6, HMGN2P41, CTB-52I2.3, RP11-185N2.1, INCA1, GOLGA8UP, OR4F8P,
RP11-7G12.2, DEFB135, RP11-82K18.2, IGHV8-51-1, POLR2J2, CTC-457E21.4, RPL7P52, UNC93A, OR10G9, RBMX2P1, SLAMF6P1, DEFA11P, OR5AO1P, VN1R8P, RP11-241N4.2, GUSBP8, RP11-493E3.2, CTC-457E21.5, PSMA8, RP11-25J3.2, GOLGA8G, RP11-169D4.3, OR2J4P, RP11-701B6.1, RP11-524L6.2,
RP11-40H20.5, RP11-98L5.4, AC083760.1, ACP7, RPS10P21, TTC24, RPL21P8, GOLGA8F, RP11-1259L22.2, MRPL51P2, OR4C16, XXBAC-BPGBPG34I8.1, XIRP1, PPP1R2C, GS1-466O4.5, BIN2P2, NAT8, ARL2BPP4, ATP5PBP2, RP11-123M21.2, SLC25A1P1, RPL7P61, RP11-795H16.2, RP5-890O15.3, RPL7P40,
CH17-60O17.1, RETREG2, KRT18P60, RP11-451H23.2, KLF8P1, RP11-45P15.2, HNRNPA3P13, HNRNPA1P45, IFNA17, NPM1P28, RP11-272L13.2, RP11-476B13.2, RBMXP2, ELK1, RPS15AP34, IFNL3P1, RP11-229P13.27, RP11-588H23.5, HMGB1P48, KRT16P3, FAM187B, DEFB108C, HEXIM1, NTF6G, MTND1P22,
AC093698.1, CTD-2331H12.5, AC004953.1, ADAM20, AC005477.1, HCFC2P1, GRM5, BCO1, KRT8P1, RP11-136I13.2, ZNF733P, CTD-3116E22.6, RP5-849H19.2, RP11-479F13.1, LCORL, SENP3, ISL1, CXXC1P1, RP11-134L4.2, IGHV3-52, OR11K1P, RP11-684B2.5, RP11-144A16.3, RPLP0P11, RP11-429H5.1,
VN1R9P, SAP18P1, AC092835.2, RP11-327P2.7, RP11-346J10.3, RP3-432I18.1, ZNF771, RP11-132J14.3, TIMP4, SPDYE7P, RP4-597N16.1, ARRB2, PAICSP5, IGHV3-50, ATP5MGP4, HIGD1AP4, RP11-355K23B.1, DCDC2C, CTD-2021A8.3, TCL1B, CTRC, DACH2, RP11-74D3.2, PRSS45P, FOXN1,
KNDC1, CACNA1S, RP11-101E19.7, LY6G5C, ALAS1, RP11-347H15.1, LPA, APLNR, OR1L4, KCNG1, RP1-232L24.2, PRAMEF27, RP11-706C16.13, SLC25A5P6, JUND, OPRL1, RP11-107P7.6, LL0XNC01-39B3.1, CTD-2325K12.1, FAM86LP, CTD-2026D20.3, RP11-744K17.3, RP11-1152B5.1, HCG27, POP4,
AC011290.5, RPL21P126, VWA2, CTD-2313N18.8, RP11-380N8.6, TRBV7-8, RP11-864J10.2, IGHV3OR16-13, PRSS42P, RP11-139F4.2, RP11-736G13.2, C2orf69P4, CGB3, RP11-560O20.1, RP11-483E23.4, RP11-296L22.7, UNC93B4, CTC-235G5.2, PNPT1P1, EMX1, TMPRSS11BNL, IMMP1LP1, MRPS21P7, RP11-133K1.1, RPS3AP49,
CALHM5, GIP, TUBB4BP7, SPANXN3, TRBV10-1, TLCD5, TRIM75, OR51H2P, AC090286.2, SPATA31A7, DUX4L45, GPR19, TNPO1P3, RP11-267D19.2, KIF26B, ISX, PRSS57, RP11-609L23.2, ACTR3BP5, OR2A12, DUSP15, SCML2P1, TPT1P12, BCAP31P1, KRTAP4-6
